# BIOCARTA_CHREBP_PATHWAY

Organism: Mus musculus
Source: MSigDB 2026.2.Mm, BioCarta pathways

ChREBP regulation by carbohydrates and cAMP. Liver is the major site for carbohydrate metabolism (glycolysis and glycogen synthesis) and triglyceride synthesis (lipogenesis). While insulin was long thought to be the major regulator of hepatic gene expression, emerging evidence show that nutrients, in particular, glucose and fatty acids, are also able to regulate hepatic genes. This diagram illustrates how glucose metabolite, rather than glucose itself, contributes to the coordinated regulation of carbohydrate and lipid homeostasis in liver through phosphorylation-dependent regulation of ChREBP (carbohydrate responsive element binding protein). ChREBP is a basic helix-loop helix/leucine zipper (bHLH/LZ) transcription factor, shuttling between the cytoplasm and nucleus in a glucose-responsive manner in hepatocytes. When serum glucose is elevated, glucose transporter (GLUT2) and glucokinase (GCK) allow for rapid uptake and equilibration of intracellular glucose levels. This flux of glucose promotes, via the hexose monophosphate shunt pathway (HMP Shunt), the formation of xylulose-5-phosphate (Xu-5-P), which activates protein phosphatase 2A (PP2A) to dephosphorylate ChREBP (Ser196) and promote its nuclear localization. PP2A further dephosphorylates ChREBP in the nucleus, allowing it to dimerize with the bHLH/LZ transcription factor Max-like protein X (MLX) and activate transcription of a number of glycolytic and lipogenic genes containing a ChoRE, such as liver-type pyruvate kinase (L-PK), acetyl-CoA carboxylase 1 (ACACA), and fatty acid synthase (FASN). Upon starvation or high-fat feeding, intrahepatic levels of cAMP and AMP are elevated to activate protein kinase A (PKA) and AMP-dependent protein kinase (AMPK), respectively. PKA-mediated phosphorylation of Thr666 and Ser626 inhibits the DNA binding capacity of ChREBP; so does AMPK-mediated modification of Ser568. PKA-dependent phosphorylation of Ser196 promotes interaction with 14-3-3 and thus sequesters ChREBP in the cytosol. In summary, the phosphorylated form of ChREBP is rendered inactive due to its diminished DNA binding capacity and subcellular compartmentalization. Glucose metabolism triggers dephosphorylation of ChREBP, allowing it to enter the nucleus and activate the transcription of both glycolytic and lipogenic gene expression in liver. The fact that ChREBP/ mice are intolerant to glucose and insulin resistant suggests that ChREBP may also play a role in the pathogenesis of type 2 diabetes.

Members (10):
- Gnas (GNAS complex locus)
- Adcy1 (adenylate cyclase 1)
- Prkar1a (protein kinase, cAMP dependent regulatory, type I, alpha)
- Prkar1b (protein kinase, cAMP dependent regulatory, type I beta)
- Acsm1 (acyl-CoA synthetase medium-chain family member 1)
- Ppp2ca (protein phosphatase 2 (formerly 2A), catalytic subunit, alpha isoform)
- Prkar2b (protein kinase, cAMP dependent regulatory, type II beta)
- Prkar2a (protein kinase, cAMP dependent regulatory, type II alpha)
- Mlxipl (MLX interacting protein-like)
- Prkacb (protein kinase, cAMP dependent, catalytic, beta)
